Module: M13.18 B cells
Species: Homo sapiens
Database: BloodGen3 blood transcription modules
Module aggregate: A1
Method: co-expression across 16 blood transcriptome conditions

Genes (88):
- ADCK2 (aarF domain containing kinase 2)
- ADGRG5 (adhesion G protein-coupled receptor G5)
- ANKRD46 (ankyrin repeat domain 46)
- ANXA6 (annexin A6)
- ARL1 (ARF like GTPase 1)
- ARL14EP (ARF like GTPase 14 effector protein)
- ATF7IP2 (activating transcription factor 7 interacting protein 2)
- B3GALT6 (beta-1,3-galactosyltransferase 6)
- BRIX1 (biogenesis of ribosomes BRX1)
- C19orf12 (chromosome 19 open reading frame 12)
- CD4 (CD4 molecule)
- CFAP410 (cilia and flagella associated protein 410)
- CLDND2 (claudin domain containing 2)
- CMSS1 (cms1 ribosomal small subunit homolog)
- CSTF3 (cleavage stimulation factor subunit 3)
- DPP7 (dipeptidyl peptidase 7)
- ENTPD6 (ectonucleoside triphosphate diphosphohydrolase 6)
- EXOSC5 (exosome component 5)
- FAF1 (Fas associated factor 1)
- FUT8 (fucosyltransferase 8)
- GOT1 (glutamic-oxaloacetic transaminase 1)
- HNRNPU (heterogeneous nuclear ribonucleoprotein U)
- HPF1 (histone PARylation factor 1)
- ITM2C (integral membrane protein 2C)
- KAT14 (lysine acetyltransferase 14)
- KLHDC4 (kelch domain containing 4)
- KRI1 (KRI1 homolog)
- KRT10-AS1 (KRT10 antisense RNA 1)
- LOC388564
- LOC644422
- LOC653479
- LRPPRC (leucine rich pentatricopeptide repeat containing)
- LTBP3 (latent transforming growth factor beta binding protein 3)
- MACROH2A2 (macroH2A.2 histone)
- MALT1 (MALT1 paracaspase)
- MIB2 (MIB E3 ubiquitin protein ligase 2)
- MRPL1 (mitochondrial ribosomal protein L1)
- MRPS12 (mitochondrial ribosomal protein S12)
- MRPS26 (mitochondrial ribosomal protein S26)
- MUM1
- NAPSA (napsin A aspartic peptidase)
- NPIPA1 (nuclear pore complex interacting protein family member A1)
- NUDT14 (nudix hydrolase 14)
- PAAF1 (proteasomal ATPase associated factor 1)
- PAOX (polyamine oxidase)
- PDCL3 (phosducin like 3)
- PELP1 (proline, glutamate and leucine rich protein 1)
- PEMT (phosphatidylethanolamine N-methyltransferase)
- PFAS (phosphoribosylformylglycinamidine synthase)
- PHF14 (PHD finger protein 14)
- PHYH (phytanoyl-CoA 2-hydroxylase)
- PLEKHA1 (pleckstrin homology domain containing A1)
- PNPLA7 (patatin like domain 7, lysophospholipase)
- POGLUT1 (protein O-glucosyltransferase 1)
- POLR1C (RNA polymerase I and III subunit C)
- POLRMT (RNA polymerase mitochondrial)
- PPIE (peptidylprolyl isomerase E)
- PRMT1 (protein arginine methyltransferase 1)
- QSOX2 (quiescin sulfhydryl oxidase 2)
- RAI1 (retinoic acid induced 1)
- RPP40 (ribonuclease P/MRP subunit p40)
- RRAS2 (RAS related 2)
- SAAL1 (serum amyloid A like 1)
- SETBP1 (SET binding protein 1)
- SETMAR (SET and mariner transposase domain methyltransferase)
- SH3PXD2A (SH3 and PX domains 2A)
- SLC25A43 (solute carrier family 25 member 43)
- SUV39H1 (SUV39H1 histone lysine methyltransferase)
- TBC1D4 (TBC1 domain family member 4)
- TFB2M (transcription factor B2, mitochondrial)
- TMEM116 (transmembrane protein 116)
- TOP1MT (DNA topoisomerase I mitochondrial)
- TRIAP1 (TP53 regulated inhibitor of apoptosis 1)
- TRMT11 (tRNA methyltransferase 11)
- TRMT13 (tRNA methyltransferase 13)
- TSHZ1 (teashirt zinc finger homeobox 1)
- TSPAN3 (tetraspanin 3)
- TULP4 (TUB like protein 4)
- UFM1 (ubiquitin fold modifier 1)
- WDR36 (WD repeat domain 36)
- XPO4 (exportin 4)
- ZBTB9 (zinc finger and BTB domain containing 9)
- ZMYM1 (zinc finger MYM-type containing 1)
- ZNF17 (zinc finger protein 17)
- ZNF32 (zinc finger protein 32)
- ZNF337 (zinc finger protein 337)
- ZNF559 (zinc finger protein 559)
- ZNF827 (zinc finger protein 827)
